Organism: Homo sapiens
Source: Gene Ontology annotations
Aspect: biological process
Evidence codes: IEA electronic annotation; IMP mutant phenotype; ISS sequence or structural similarity

Genes annotated directly (5):
- ANK2 (ankyrin 2): involved in, ISS
- CACNA1G (calcium voltage-gated channel subunit alpha1 G): involved in, ISS
- HCN4 (hyperpolarization activated cyclic nucleotide gated potassium channel 4): involved in, IMP PMID:12750403
- SCN3B (sodium voltage-gated channel beta subunit 3): involved in, ISS; IEA
- SCN5A (sodium voltage-gated channel alpha subunit 5): involved in, IMP PMID:18616619

Further genes annotated to more specific terms (2):
CACNA1D, KCNA5

GO term: SA node cell action potential
An action potential that occurs in a sinoatrial node cardiac muscle cell.
Identifier: GO:0086015
Synonyms: SA node cardiac muscle cell action potential; SAN cardiac muscle cell action potential; sinoatrial node cardiac muscle cell action potential
Parent terms: is a cardiac muscle cell action potential; part of SA node cell to atrial cardiac muscle cell signaling
Child terms with annotated genes: membrane depolarization during SA node cell action potential (5); membrane repolarization during SA node cell action potential (1)
